Leigh Syndrome due to Mitochondrial Complex III Deficiency
Homo sapiens, DisGeNET, all sources

UMLS: C1850598
Class: Disease or Syndrome

Score 0.3 or more (36):
BCS1L COX10 COX15 NDUFA1 NDUFA2 NDUFA9 NDUFA10 NDUFS1 NDUFS3 NDUFV1 NDUFS4 NDUFS8 NDUFV2 PDHA1 SDHA SURF1 SUCLG1 SUCLA2 SCO2 LRPPRC FARS2 ETHE1 UQCRQ TACO1 TTC19
PTCD3 FOXRED1 IARS2 NDUFA12 NARS2 SLC19A3 GFM2 GFM1 NDUFS7 PET100 PET117
